Organism: Rattus norvegicus
Source: Rat Genome Database disease ontology annotations
Evidence codes: IMP mutant phenotype; ISO sequence orthology

Genes annotated directly (17):
- Cd59b (CD59b molecule): severity, IMP PMID:28212662
- Chia (chitinase, acidic): ISO PMID:21159721
- Aqp4 (aquaporin 4): ISO PMID:16087714; ISO from CTD PMID:18509235; ISO PMID:20047900; 5 more | disease progression, ISO PMID:18420727 | sexual dimorphism, ISO PMID:24425068
- Mog (myelin oligodendrocyte glycoprotein): ISO PMID:24425068
- S100b (S100 calcium binding protein B): ISO PMID:21371524
- Mmp9 (matrix metallopeptidase 9): ISO PMID:21621856
- Nefh (neurofilament heavy chain): ISO PMID:23316360
- Chit1 (chitinase 1): ISO PMID:21159721
- RT1-Db1 (RT1 class II, locus Db1): ISO PMID:21748712 | susceptibility, ISO PMID:27049564
- Gfap (glial fibrillary acidic protein): ISO from CTD PMID:18509235
- Chi3l1 (chitinase 3 like 1): ISO PMID:21159721
- RT1-Bb (RT1 class II, locus Bb): susceptibility, ISO PMID:21908482; ISO PMID:27049564
- Il6 (interleukin 6): severity, ISO PMID:20128675
- Mbp (myelin basic protein): ISO from CTD PMID:18509235
- Cd59b<em1Ask>: severity, IMP PMID:28212662
- Nefl (neurofilament light chain): ISO PMID:33317883
- Il21 (interleukin 21): ISO PMID:23041403

Disease: neuromyelitis optica
A central nervous system disease characterized by inflammation of the optic nerve (optic neuritis) and inflammation of the spinal cord (myelitis).
Identifier: DOID:8869
Synonyms: Devic's disease; Devic's neuromyelitis optica; Devic's syndrome; Devic disease; Devic neuromyelitis optica; Devic neuromyelitis opticas
Parent terms: is a autoimmune disease of peripheral nervous system; is a transverse myelitis; is a optic neuritis
